Organism: Homo sapiens
Source: Harmonizome dataset Reactome Pathways 2024
Set type: pathway
Association: protein-pathway associations from curated pathways
Measurement: association by literature curation

Genes (34):
APAF1, BMI1, BRCA1, CBX3, CBX5, CDC7, CHEK1, E2F1, E2F6, EED, EHMT1, EHMT2, EPC1, EZH2, L3MBTL2, MAX, MGA, PCGF2, PCGF6, PHC1, PHC3, RAD51, RBBP4, RBBP7, RBBP8,
RING1, RNF2, RRM2, RYBP, SUZ12, TFDP1, TFDP2, UXT, YAF2

Set: Transcriptional Regulation by E2F6
Link: https://reactome.org/PathwayBrowser/#/R-HSA-8953750
